# alcohol dehydrogenase (NADP+) activity

Organism: Saccharomyces cerevisiae S288C
Source: Gene Ontology annotations
Aspect: molecular function
Evidence codes: EXP inferred from experiment; IBA biological aspect of ancestor; IDA direct assay; IEA electronic annotation

Catalysis of the reaction: an alcohol + NADP+ = an aldehyde or ketone + NADPH + H+.

Genes annotated directly (7):
- ADH6 (NADP-dependent alcohol dehydrogenase): enables, IDA PMID:11742541; IEA; IBA
- ADH7 (NADP-dependent alcohol dehydrogenase): enables, IDA (has input cinnamyl alcohol) PMID:12423374; IEA; IBA
- GCY1 (glycerol 2-dehydrogenase (NADP(+)) GCY1): enables, IDA PMID:10818358; IDA PMID:17140678
- YDL124W (aldo-keto reductase superfamily protein): enables, IDA PMID:17140678
- YJR096W (aldo-keto reductase superfamily protein): enables, IDA PMID:17140678
- YPR1 (trifunctional aldehyde reductase/carbonyl reductase (NADPH)/glucose 1-dehydrogenase (NADP(+)) YPR1): enables, EXP PMID:12210903; IEA
- YPR127W (pyridoxine 4-dehydrogenase): enables, IBA

Further genes annotated to more specific terms (7):
- ARA1 (D-arabinose 1-dehydrogenase (NAD(P)(+)) ARA1)
- ARI1 (carbonyl reductase (NADPH-dependent) ARI1)
- GRE2 (methylglyoxal reductase (NADPH-dependent) GRE2)
- GRE3 (trifunctional aldehyde reductase/xylose reductase/glucose 1-dehydrogenase (NADP(+)))
- IRC24 (sepiapterin reductase family protein IRC24)
- ORA1 (oxidoreductase)
- YGL039W (carbonyl reductase (NADPH-dependent))

Identifier: GO:0008106
Synonyms: alcohol:NADP dehydrogenase activity; aldehyde reductase (NADPH) activity; NADP-aldehyde reductase activity
Parent terms: is a alcohol dehydrogenase [NAD(P)+] activity
Child terms with annotated genes: aldose reductase (NADPH) activity (6); carbonyl reductase (NADPH) activity (6); 2-methylbutanal reductase (NADPH) activity (1); pyridoxine 4-dehydrogenase (NADP+) activity (1); 3-methylbutanal reductase (NADPH) activity (3)
